Organism: Danio rerio
Source: Gene Ontology annotations
Aspect: molecular function
Evidence codes: IEA electronic annotation; ISS sequence or structural similarity

Genes annotated directly (2):
- lpcat1 (lysophosphatidylcholine acyltransferase 1): enables, IEA; ISS
- lpcat2 (lysophosphatidylcholine acyltransferase 2): enables, IEA; ISS

GO term: 1-alkylglycerophosphocholine O-acetyltransferase activity
Catalysis of the reaction: 1-alkyl-sn-glycero-3-phosphocholine + acetyl-CoA = 1-alkyl-2-acetyl-sn-glycero-3-phosphocholine + CoA.
Identifier: GO:0047192
Parent terms: is a O-acetyltransferase activity
